Organism: Gallus gallus
Source: Gene Ontology annotations
Aspect: biological process
Evidence codes: IEA electronic annotation

Genes annotated directly (1):
- SLC6A20 (solute carrier family 6 member 20): involved in, IEA

Further genes annotated to more specific terms (1):
SLC38A2

GO term: proline import across plasma membrane
The directed movement of proline from outside of a cell into the cytoplasmic compartment.
Identifier: GO:1905647
Synonyms: proline import into cell
Parent terms: is a proline transmembrane transport; is a amino acid import across plasma membrane
Child terms with annotated genes: L-proline import across plasma membrane (2)
